Gene list: Palmoplantar keratoderma-XX sex reversal-predisposition to squamous cell carcinoma syndrome ORPHA:85112
Species: Homo sapiens
Database: Enrichr library Orphanet Augmented 2021
Set type: genes associated with a disease
Resource: http://www.orphadata.org/

Genes (101):
- BGN (biglycan)
- FIBIN (fin bud initiation factor homolog)
- SFRP2 (secreted frizzled related protein 2)
- FGF10 (fibroblast growth factor 10)
- APCDD1 (APC down-regulated 1)
- GJA1 (gap junction protein alpha 1)
- RUNX1T1 (RUNX1 partner transcriptional co-repressor 1)
- ELN (elastin)
- MEDAG (mesenteric estrogen dependent adipogenesis)
- COL3A1 (collagen type III alpha 1 chain)
- MRGPRF (MAS related GPR family member F)
- BOC (BOC cell adhesion associated, oncogene regulated)
- PTH1R (parathyroid hormone 1 receptor)
- CXCL12 (C-X-C motif chemokine ligand 12)
- CADM3 (cell adhesion molecule 3)
- LUM (lumican)
- GFRA1 (GDNF family receptor alpha 1)
- OLFML3 (olfactomedin like 3)
- ITIH5 (inter-alpha-trypsin inhibitor heavy chain 5)
- COL6A3 (collagen type VI alpha 3 chain)
- CCL21 (C-C motif chemokine ligand 21)
- ASPN (asporin)
- CHRDL1 (chordin like 1)
- MASP1 (MBL associated serine protease 1)
- COL15A1 (collagen type XV alpha 1 chain)
- PODN (podocan)
- MXRA5 (matrix remodeling associated 5)
- ZNF423 (zinc finger protein 423)
- PRKG1 (protein kinase cGMP-dependent 1)
- GLI2 (GLI family zinc finger 2)
- FBLN1 (fibulin 1)
- CNN1 (calponin 1)
- GAS1 (growth arrest specific 1)
- CPXM2 (carboxypeptidase X, M14 family member 2)
- ADAMTS5 (ADAM metallopeptidase with thrombospondin type 1 motif 5)
- C1S (complement C1s)
- PAMR1 (peptidase domain containing associated with muscle regeneration 1)
- SFRP1 (secreted frizzled related protein 1)
- EGFL6 (EGF like domain multiple 6)
- LDB2 (LIM domain binding 2)
- CAPN6 (calpain 6)
- RSPO1 (R-spondin 1)
- OLFML1 (olfactomedin like 1)
- FNDC1 (fibronectin type III domain containing 1)
- SMOC2 (SPARC related modular calcium binding 2)
- PDGFRB (platelet derived growth factor receptor beta)
- IGFBP5 (insulin like growth factor binding protein 5)
- SLIT3 (slit guidance ligand 3)
- COL1A2 (collagen type I alpha 2 chain)
- METTL24 (methyltransferase like 24)
- PRRX1 (paired related homeobox 1)
- ZNF521 (zinc finger protein 521)
- HEPH (hephaestin)
- CPZ (carboxypeptidase Z)
- CXCL14 (C-X-C motif chemokine ligand 14)
- SVEP1 (sushi, von Willebrand factor type A, EGF and pentraxin domain containing 1)
- THBS2 (thrombospondin 2)
- ADAM33 (ADAM metallopeptidase domain 33)
- PCDH18 (protocadherin 18)
- CCN4 (cellular communication network factor 4)
- EFS (embryonal Fyn-associated substrate)
- FRZB (frizzled related protein)
- MMP27 (matrix metallopeptidase 27)
- WNT2 (Wnt family member 2)
- RASL12 (RAS like family 12)
- SCUBE2 (signal peptide, CUB domain and EGF like domain containing 2)
- CDH11 (cadherin 11)
- WNT2B (Wnt family member 2B)
- TSPAN11 (tetraspanin 11)
- ITGA8 (integrin subunit alpha 8)
- NTF3 (neurotrophin 3)
- MYOCD (myocardin)
- PDZRN3 (PDZ domain containing ring finger 3)
- PTGIS (prostaglandin I2 synthase)
- EDNRA (endothelin receptor type A)
- ROR2 (ROR family WNT receptor 2)
- POSTN (periostin)
- RAMP2 (receptor activity modifying protein 2)
- SULF1 (sulfatase 1)
- RSPO3 (R-spondin 3)
- COL1A1 (collagen type I alpha 1 chain)
- PBX1 (PBX homeobox 1)
- ISLR (immunoglobulin superfamily containing leucine rich repeat)
- LMX1A (LIM homeobox transcription factor 1 alpha)
- ACTG2 (actin gamma 2, smooth muscle)
- LMOD1 (leiomodin 1)
- DPT (dermatopontin)
- PTN (pleiotrophin)
- ID4 (inhibitor of DNA binding 4)
- ANGPTL2 (angiopoietin like 2)
- DCN (decorin)
- COL14A1 (collagen type XIV alpha 1 chain)
- PDGFRA (platelet derived growth factor receptor alpha)
- THY1 (Thy-1 cell surface antigen)
- ADAMTS2 (ADAM metallopeptidase with thrombospondin type 1 motif 2)
- MFAP4 (microfibril associated protein 4)
- COL11A1 (collagen type XI alpha 1 chain)
- FMOD (fibromodulin)
- MMP2 (matrix metallopeptidase 2)
- SLIT2 (slit guidance ligand 2)
- TMEM132C (transmembrane protein 132C)
